Set: ZM-447439
Species: Homo sapiens
Database: KEA3, KinomeScan library
Content: kinases bound by a drug in KINOMEscan assays

Kinases bound (91):
- ABL1 (ABL proto-oncogene 1, non-receptor tyrosine kinase)
- ALK (ALK receptor tyrosine kinase)
- ANKK1 (ankyrin repeat and kinase domain containing 1)
- AURKA (aurora kinase A)
- AURKB (aurora kinase B)
- AURKC (aurora kinase C)
- AXL (AXL receptor tyrosine kinase)
- BLK (BLK proto-oncogene, Src family tyrosine kinase)
- BMPR1B (bone morphogenetic protein receptor type 1B)
- BMPR2 (bone morphogenetic protein receptor type 2)
- BTK (Bruton tyrosine kinase)
- CDK11A (cyclin dependent kinase 11A)
- CDK11B (cyclin dependent kinase 11B)
- CDK7 (cyclin dependent kinase 7)
- CDKL2 (cyclin dependent kinase like 2)
- CDKL5 (cyclin dependent kinase like 5)
- CSF1R (colony stimulating factor 1 receptor)
- CSK (C-terminal Src kinase)
- DDR1 (discoidin domain receptor tyrosine kinase 1)
- DSTYK (dual serine/threonine and tyrosine protein kinase)
- EGFR (epidermal growth factor receptor)
- EIF2AK1 (eukaryotic translation initiation factor 2 alpha kinase 1)
- EIF2AK4 (eukaryotic translation initiation factor 2 alpha kinase 4)
- EPHB6 (EPH receptor B6)
- ERBB2 (erb-b2 receptor tyrosine kinase 2)
- ERBB3 (erb-b2 receptor tyrosine kinase 3)
- ERBB4 (erb-b2 receptor tyrosine kinase 4)
- FGR (FGR proto-oncogene, Src family tyrosine kinase)
- FLT3 (fms related receptor tyrosine kinase 3)
- HCK (HCK proto-oncogene, Src family tyrosine kinase)
- HIPK1 (homeodomain interacting protein kinase 1)
- HIPK2 (homeodomain interacting protein kinase 2)
- HIPK4 (homeodomain interacting protein kinase 4)
- IRAK3 (interleukin 1 receptor associated kinase 3)
- JAK1 (Janus kinase 1)
- KIT (KIT proto-oncogene, receptor tyrosine kinase)
- LCK (LCK proto-oncogene, Src family tyrosine kinase)
- LTK (leukocyte receptor tyrosine kinase)
- LYN (LYN proto-oncogene, Src family tyrosine kinase)
- M3K12
- M3K13
- M3K2
- MAP3K11 (mitogen-activated protein kinase kinase kinase 11)
- MAP3K19 (mitogen-activated protein kinase kinase kinase 19)
- MAP3K20 (mitogen-activated protein kinase kinase kinase 20)
- MAP3K3 (mitogen-activated protein kinase kinase kinase 3)
- MAP3K7 (mitogen-activated protein kinase kinase kinase 7)
- MAP4K2 (mitogen-activated protein kinase kinase kinase kinase 2)
- MAP4K5 (mitogen-activated protein kinase kinase kinase kinase 5)
- MAPK10 (mitogen-activated protein kinase 10)
- MELK (maternal embryonic leucine zipper kinase)
- MERTK (MER proto-oncogene, tyrosine kinase)
- MET (MET proto-oncogene, receptor tyrosine kinase)
- MINK1 (misshapen like kinase 1)
- MK09
- MK12
- MK13
- MKNK2 (MAPK interacting serine/threonine kinase 2)
- MP2K1
- MP2K2
- MP2K5
- MST1R (macrophage stimulating 1 receptor)
- NTRK1 (neurotrophic receptor tyrosine kinase 1)
- NTRK2 (neurotrophic receptor tyrosine kinase 2)
- PFCDPK1
- PGFRA
- PGFRB
- PIK3C2G (phosphatidylinositol-4-phosphate 3-kinase catalytic subunit type 2 gamma)
- PIK3CA (phosphatidylinositol-4,5-bisphosphate 3-kinase catalytic subunit alpha)
- PKNB
- PLK4 (polo like kinase 4)
- PTK6 (protein tyrosine kinase 6)
- RET (ret proto-oncogene)
- RIPK2 (receptor interacting serine/threonine kinase 2)
- ROCK2 (Rho associated coiled-coil containing protein kinase 2)
- ROS1 (ROS proto-oncogene 1, receptor tyrosine kinase)
- RPS6KB1 (ribosomal protein S6 kinase B1)
- SLK (STE20 like kinase)
- SRC (SRC proto-oncogene, non-receptor tyrosine kinase)
- SRMS (src-related kinase lacking C-terminal regulatory tyrosine and N-terminal myristylation sites)
- STK10 (serine/threonine kinase 10)
- STK24 (serine/threonine kinase 24)
- STK26 (serine/threonine kinase 26)
- TEK (TEK receptor tyrosine kinase)
- TIE1 (tyrosine kinase with immunoglobulin like and EGF like domains 1)
- TNK2 (tyrosine kinase non receptor 2)
- TTK (TTK protein kinase)
- ULK1 (unc-51 like autophagy activating kinase 1)
- ULK3 (unc-51 like kinase 3)
- VGFR2
- YES1 (YES proto-oncogene 1, Src family tyrosine kinase)
